Organism: Canis lupus familiaris
Source: Gene Ontology annotations
Aspect: biological process
Evidence codes: IEA electronic annotation

Genes annotated directly: involved in, IEA (4):
- CHMP7 (charged multivesicular body protein 7)
- UBE2S (ubiquitin conjugating enzyme E2 S)
- CHMP2A (charged multivesicular body protein 2A)
- SPAST (spastin)

GO term: exit from mitosis
The cell cycle transition where a cell leaves M phase and enters a new G1 phase. M phase is the part of the mitotic cell cycle during which mitosis and cytokinesis take place.
Identifier: GO:0010458
Synonyms: exit from mitotic division; mitotic exit
Parent terms: is a mitotic cell cycle phase transition; part of mitotic nuclear division
